Organism: Homo sapiens
Source: Enrichr library Rare Diseases AutoRIF ARCHS4 Predictions
Set type: genes associated with a disease
Resource: https://amp.pharm.mssm.edu/geneshot/

Genes (200):
ABL1, ACTN1, ADAM33, ADAM9, ADAMTS12, ADAMTS2, ADAMTSL1, ADGRA2, AEBP1, AFAP1, ALDH1L2, ANGPTL2, ARHGEF17, ATP2B4, B3GNT9, BDNF, BGN, BMP1, C1R, C1S, CALD1, CALU, CAV1, CAVIN1, CCDC80,
CCN1, CCN2, CCND1, CD151, CD248, CDC42BPB, CDH11, CEMIP, CHPF, CHPF2, CKAP4, CLIC4, CLMP, CNOT12, COL12A1, COL16A1, COL1A1, COL1A2, COL3A1, COL4A2, COL5A1, COL5A2, COL6A1, COL6A2, COL6A3,
COPZ2, CREB3L1, CRIM1, CTHRC1, CYB5R3, CYBRD1, DDR2, DKK3, ECE1, EFEMP2, EHD2, ELN, EMILIN1, EPAS1, EVC, EXT1, EXT2, FBLN1, FBLN2, FBLN5, FBN1, FERMT2, FKBP10, FKBP9, FN1,
FRMD6, FSTL1, GALNT2, GALNT5, GAS6, GNG12, GPC1, GPX8, GREM1, HDLBP, HEG1, HTRA1, IGFBP4, IGFBP6, IGFBP7, ISLR, ITGA11, ITGB1, ITGB5, ITGBL1, JCAD, KANK2, KIRREL1, LAMA4, LAMB1,
LAMB2, LAMC1, LAYN, LGALS1, LMNA, LMO7, LOX, LOXL1, LOXL2, LRP1, LTBP1, LTBP2, MARVELD1, MFGE8, MICAL2, MMP14, MMP2, MRC2, MRGPRF, MXRA5, MXRA7, MXRA8, MYH9, MYL9, MYLK,
MYO1C, MYOF, NDST1, NFATC4, NGF, NIBAN2, NID1, NID2, NT5E, NTN4, OSMR, P3H3, PALM2AKAP2, PAMR1, PARVA, PCDHGA12, PCDHGB5, PCOLCE, PDGFRB, PDLIM7, PLOD1, PODN, POFUT2, POSTN, PRRX1,
PRRX2, PTK7, PXDC1, PXDN, RAB11FIP5, RAI14, RCN3, RECK, RPS6KA2, RRAS, RRBP1, SCARF2, SEC24D, SEC61A1, SELENON, SERPINH1, SH3BP4, SH3PXD2A, SHC1, SLC12A4, SLC2A10, SLC39A13, SLC39A7, SLIT3, SNX33,
SPARC, SRPX, SSC5D, STC2, SYDE1, TAGLN, TEAD1, TGFB1I1, TGFBI, THBS1, THBS2, THY1, TIMP2, TMEM119, TPM2, TPM4, TRAM2, TRIO, TSPAN4, TUBB6, TWIST2, VASN, VEGFC, WNT5B, ZNF469

Set: GAPO syndrome
